Organism: Rattus norvegicus
Source: miEAA, miRWalk GO mature

microRNAs (1):
rno-miR-1-3p

microRNA set: GO0043498 cell surface binding
